# RNA processors

Organism: Homo sapiens
Source: Harmonizome dataset CM4AI U2OS Cell Map Protein Localization Assemblies
Set type: biological term
Association: protein-biological term associations from integrated AP-MS interactions and IF imaging
Measurement: association by data aggregation

Genes (7):
- CCDC9 (coiled-coil domain containing 9)
- TUSC1 (tumor suppressor candidate 1)
- DROSHA (drosha ribonuclease III)
- CCDC9B (coiled-coil domain containing 9B)
- ERH (ERH mRNA splicing and mitosis factor)
- TASOR2 (transcription activation suppressor family member 2)
- LRRC45 (leucine rich repeat containing 45)
